# GOBP_ANTIGEN_PROCESSING_AND_PRESENTATION_OF_EXOGENOUS_ANTIGEN

Organism: Homo sapiens
Source: MSigDB 2026.2.Hs, GO biological process

antigen processing and presentation of exogenous antigen

Members (45):
- B2M (beta-2-microglobulin)
- CD1A (CD1a molecule)
- CD1B (CD1b molecule)
- CD1C (CD1c molecule)
- CD1D (CD1d molecule)
- CD1E (CD1e molecule)
- CLEC4A (C-type lectin domain family 4 member A)
- CTSD (cathepsin D)
- CTSE (cathepsin E)
- CTSF (cathepsin F)
- CTSL (cathepsin L)
- CTSS (cathepsin S)
- CTSV (cathepsin V)
- DNM2 (dynamin 2)
- FCGR2B (Fc gamma receptor IIb)
- HLA-A (major histocompatibility complex, class I, A)
- HLA-B (major histocompatibility complex, class I, B)
- HLA-C (major histocompatibility complex, class I, C)
- HLA-DMA (major histocompatibility complex, class II, DM alpha)
- HLA-DMB (major histocompatibility complex, class II, DM beta)
- HLA-DOA (major histocompatibility complex, class II, DO alpha)
- HLA-DOB (major histocompatibility complex, class II, DO beta)
- HLA-DPA1 (major histocompatibility complex, class II, DP alpha 1)
- HLA-DPB1 (major histocompatibility complex, class II, DP beta 1)
- HLA-DQA1 (major histocompatibility complex, class II, DQ alpha 1)
- HLA-DQA2 (major histocompatibility complex, class II, DQ alpha 2)
- HLA-DQB1 (major histocompatibility complex, class II, DQ beta 1)
- HLA-DQB2 (major histocompatibility complex, class II, DQ beta 2)
- HLA-DRA (major histocompatibility complex, class II, DR alpha)
- HLA-DRB1 (major histocompatibility complex, class II, DR beta 1)
- HLA-DRB3 (major histocompatibility complex, class II, DR beta 3)
- HLA-DRB4 (major histocompatibility complex, class II, DR beta 4)
- HLA-DRB5 (major histocompatibility complex, class II, DR beta 5)
- HLA-E (major histocompatibility complex, class I, E)
- HLA-F (major histocompatibility complex, class I, F)
- HLA-G (major histocompatibility complex, class I, G)
- IFI30 (IFI30 lysosomal thiol reductase)
- IKBKB (inhibitor of nuclear factor kappa B kinase subunit beta)
- LGMN (legumain)
- LNPEP (leucyl and cystinyl aminopeptidase)
- MFSD6 (major facilitator superfamily domain containing 6)
- MPEG1 (macrophage expressed 1)
- MR1 (major histocompatibility complex, class I-related)
- PIKFYVE (phosphoinositide kinase, FYVE-type zinc finger containing)
- PSMB10 (proteasome 20S subunit beta 10)

Exact source: GO:0019884
